Influenza A virus (A/USSR/90/1977(H1N1)): curated Gene Ontology annotations
Source: UniProt-GOA
Evidence codes: ISS sequence or structural similarity

host cell cytoplasm (cellular component, GO:0030430)
- PA (Protein PA-X): located in, ISS

host cell nucleus (cellular component, GO:0042025)
- PA: located in, ISS

symbiont-mediated suppression of host cytoplasmic pattern recognition receptor signaling pathway via inhibition of MAVS activity (biological process, GO:0039545)
- PB1 (Protein PB1-F2): involved in, ISS
